Organism: Homo sapiens
Source: miEAA, miRPathDB Reactome mature

microRNAs (5):
- hsa-let-7b-5p
- hsa-miR-205-5p
- hsa-miR-3145-5p
- hsa-miR-410-3p
- hsa-miR-6507-5p

microRNA set: Activation of NIMA Kinases NEK9 NEK6 NEK7
